Organism: Homo sapiens
Source: Probes & Drugs

Targets (15):
- RAD1 (RAD1 checkpoint DNA exonuclease): biochemical pActivity 4.91
- RAD51 (RAD51 recombinase): biochemical pActivity 5.0
- CASP6 (caspase 6): biochemical pActivity 4.93
- ALDH1A1 (aldehyde dehydrogenase 1 family member A1): biochemical pActivity 5.3
- MAPT (microtubule associated protein tau): biochemical pActivity 4.6
- CFTR (CF transmembrane conductance regulator): biochemical pActivity 4.63
- KMT2A (lysine methyltransferase 2A): biochemical pActivity 4.5
- HKDC1 (hexokinase domain containing 1): biochemical pActivity 5.5
- TDP1 (tyrosyl-DNA phosphodiesterase 1): biochemical pActivity 5.0
- APEX1 (apurinic/apyrimidinic endodeoxyribonuclease 1): biochemical pActivity 4.55
- KDM4E (lysine demethylase 4E): biochemical pActivity 5.1
- L3MBTL1 (L3MBTL histone methyl-lysine binding protein 1): biochemical pActivity 5.2
- FFP: biochemical pActivity 4.5
- DNAB: biochemical pActivity 4.95
- GOPC (golgi associated PDZ and coiled-coil motif containing): biochemical pActivity 4.63

Compound: B02
